SIK3 (Homo sapiens): relations recorded in curated interaction databases

SIK3 interacts with AP3D1 (IntAct/BioGRID) [PMID 32707033]; ARPC2 (BioGRID) [PMID 35271311]; BICD1 (BioGRID) [PMID 28718761]; CACYBP (IntAct/BioGRID) [PMID 32707033]; CCT2 (IntAct/BioGRID) [PMID 32707033]; CCT3 (IntAct/BioGRID) [PMID 32707033]; CCT4 (IntAct/BioGRID) [PMID 32707033]; CCT5 (IntAct/BioGRID) [PMID 32707033]; CCT7 (IntAct/BioGRID) [PMID 32707033]; CCT8 (IntAct/BioGRID) [PMID 32707033]; CHD4 (IntAct/BioGRID) [PMID 32707033]; CMAS (BioGRID) [PMID 36736316]; CNOT1 (IntAct/BioGRID) [PMID 32707033]; COPB2 (IntAct/BioGRID) [PMID 32707033]; CRTC2 (IntAct/HPRD) [PMID 16306228]; DUSP16 (BioGRID) [PMID 33961781]; EGLN3 (IntAct/BioGRID) [PMID 26972000]; ELAVL1 (BioGRID) [PMID 19322201]; FKBP5 (IntAct/BioGRID) [PMID 32707033]; GLG1 (IntAct/BioGRID) [PMID 32707033]; HDAC5 (BioGRID) [PMID 23393134]; HIF1AN (IntAct/BioGRID) [PMID 26972000]; HSP90AA1 (IntAct/BioGRID) [PMID 32707033]; HSP90AB1 (IntAct/BioGRID) [PMID 32707033]; HSPA1A (HPRD) [PMID 16306228].
SIK3 interacts with HSPA1B (HPRD) [PMID 16306228]; HTT (IntAct) [PMID 32814053]; INS (BioGRID) [PMID 32457219]; ISG15 (BioGRID) [PMID 36736316]; LIN28A (IntAct) [PMID 34816099]; MAP3K7 (BioGRID) [PMID 24061540]; MAPT (IntAct) [PMID 26402096]; MARK3 (HPRD) [PMID 16306228]; MCM7 (IntAct/BioGRID) [PMID 32707033]; MT-CO1 (BioGRID) [PMID 36736316]; NR3C1 (BioGRID) [PMID 31182584]; OCIAD2 (IntAct/BioGRID) [PMID 30021884]; OSBPL8 (IntAct/BioGRID) [PMID 32707033]; PPP3CA (IntAct/BioGRID) [PMID 26186194, 28514442, 33961781]; PPP3CC (IntAct/BioGRID) [PMID 26186194, 28514442, 33961781]; PPP3R2 (BioGRID) [PMID 33961781]; PRKAA1 (BioGRID) [PMID 16306228]; PRKACA (IntAct/BioGRID) [PMID 20936779, 33957083]; PRNP (BioGRID) [PMID 36543142]; PTGES3 (IntAct/BioGRID) [PMID 32707033]; RACK1 (IntAct/BioGRID) [PMID 32707033]; RNF113A (BioGRID) [PMID 35819319]; SFN (IntAct/BioGRID) [PMID 22588126, 36931259]; SIK1 (IntAct/BioGRID/HPRD) [PMID 16306228, 28514442, 33961781]; SLURP1 (BioGRID) [PMID 33961781].
SIK3 interacts with SMAD2 (IntAct/BioGRID) [PMID 18729074]; SMAD3 (IntAct/BioGRID) [PMID 18729074]; SMARCA4 (IntAct/BioGRID) [PMID 32707033]; SND1 (BioGRID) [PMID 36736316]; STIP1 (IntAct/BioGRID) [PMID 32707033]; STK11 (HPRD) [PMID 16306228]; STUB1 (IntAct/BioGRID) [PMID 32707033]; SUGT1 (IntAct/BioGRID) [PMID 32707033]; TAB2 (BioGRID) [PMID 24061540]; TCAF1 (BioGRID) [PMID 35831314]; TCP1 (IntAct/BioGRID) [PMID 32707033]; TIMM8A (IntAct/BioGRID) [PMID 32707033]; TNPO1 (BioGRID) [PMID 35271311]; TRAF1 (IntAct/BioGRID) [PMID 25416956]; TRIM25 (BioGRID) [PMID 29117863]; TRIM66 (BioGRID) [PMID 31753913]; TRIM67 (BioGRID) [PMID 36215168]; TRIP6 (IntAct/BioGRID) [PMID 21516116, 25416956]; UTP3 (IntAct/BioGRID) [PMID 32707033]; VIRMA (BioGRID) [PMID 29507755]; YWHAB (IntAct/BioGRID) [PMID 22588126, 35271311, 36931259]; YWHAE (IntAct/BioGRID/HPRD) [PMID 16306228, 22588126, 35271311, 36931259]; YWHAG (IntAct/BioGRID) [PMID 36931259]; YWHAH (IntAct/BioGRID) [PMID 22588126, 28514442, 33961781, 36931259]; YWHAQ (IntAct/BioGRID) [PMID 22588126, 36931259].
SIK3 interacts with YWHAZ (IntAct/BioGRID/HPRD) [PMID 16306228, 16968750, 22588126, 35271311, 36931259]; ZFP36L2 (BioGRID) [PMID 29449217].